# heteromeric SMAD protein complex

Organism: Gallus gallus
Source: Gene Ontology annotations
Aspect: cellular component
Evidence codes: IBA biological aspect of ancestor

A protein complex composed of SMAD family proteins, a transcription factor complex which binds to the promoters of target genes and recruits co-activators and histone acetyltransferases, facilitating transcription. Phosphorylation of the non-SMAD4 subunit(s) enables binding of SMAD4 to form heteromeric complexes that enter the nucleus to initiate gene transcription. DNA-binding specificity is conferred by other transcription factors binding to SMAD complexes. Interactions with coactivators or corepressors modulate their transcriptional activity. Can be heterotrimeric or heterodimeric.

Genes annotated directly: part of, IBA (12):
SMAD5 SMAD6 SMAD7 LOC769000 SMAD3 SMAD7B SMAD9 SMAD10 SMAD2 SMAD4 LOC121108244 LOC112530287

Identifier: GO:0071144
Parent terms: is a SMAD protein complex; is a RNA polymerase II transcription regulator complex
